GO term: negative regulation of phosphatidylinositol-3,4,5-trisphosphate 5-phosphatase activity
Species: Mus musculus
Database: Gene Ontology annotations
Description: Any process that stops, prevents or reduces the frequency, rate or extent of phosphatidylinositol-3,4,5-trisphosphate 5-phosphatase activity.
Identifier: GO:2001145
Parent terms: is a negative regulation of phosphatase activity
Aspect: biological process
Evidence codes: IDA direct assay

Genes annotated directly (1):
- Bag4 (BCL2-associated athanogene 4): involved in, IDA (has input UniProtKB:Q9BT40) PMID:21712384
